Organism: Homo sapiens
Source: Gene Ontology annotations
Aspect: biological process
Evidence codes: IBA biological aspect of ancestor; IMP mutant phenotype; ISS sequence or structural similarity

Genes annotated directly (2):
- OTC (ornithine transcarbamylase): involved in, IMP PMID:2556444; IMP PMID:2575934
- SLC12A1 (solute carrier family 12 member 1): involved in, ISS

Genes annotated directly: involved in, IBA (5):
- RHAG (Rh associated glycoprotein)
- RHBG (Rh family B glycoprotein)
- RHCE (Rh blood group CcEe antigens)
- RHCG (Rh family C glycoprotein)
- RHD (Rh blood group D antigen)

Further genes annotated to more specific terms (1):
- GLUL (glutamate-ammonia ligase)

GO term: ammonium homeostasis
Any biological process involved in the maintenance of an internal steady state of ammonium.
Identifier: GO:0097272
Synonyms: ammonia homeostasis
Parent terms: is a inorganic ion homeostasis
Child terms with annotated genes: intracellular ammonium homeostasis (1)
